Organism: Homo sapiens
Source: Harmonizome dataset GO Biological Process Annotations 2015
Set type: biological process

Genes (241):
SLIT2, ASCL2, ITGB1BP1, SIX3, PAFAH1B1, YWHAH, FOXA2, REST, GDI1, CIB1, SMAD7, NPPC, KCTD11, IFNG, TGFBR3, ADGRG1, CTNNB1, STRAP, KIAA0319, NKX2-2, NODAL, DGUOK, PI16, HPN, HES5,
FUOM, KLK8, DLX1, CNTN4, OMG, RCC2, ARHGEF1, ISL2, CALR, HMG20A, RMP64, DAB2IP, FGF13, BMP5, STAT3, ARHGDIA, TLX2, PBX1, SIRT2, TTPA, GSK3A, ARHGAP4, SLC6A4, DACT3, TSPO,
INPP5J, CTNNA1, LDLRAD4, EPHA4, MYCN, HOOK3, SOX11, NOTCH3, NGFR, RHOA, DMTN, PTEN, SRGAP2C, FOXC2, HOXA2, PRPF19, SPP1, TRIM11, LTF, HNF1B, PMP22, NR2E1, TACSTD2, IRX3, RTN4,
SYNGAP1, SLIT1, THY1, SEMA5A, NPR2, BMERB1, CTDSP1, NKX2-1, CNTN2, HDAC2, FKBP4, FRZB, DLL1, DTX1, OVOL2, ID2, VIM, MELTF, DIXDC1, FGFR3, DCC, NOTCH1, COL3A1, DPYSL3, PAX2,
PHOX2B, DAB1, BDNF, GFAP, DICER1, NTN1, RNF6, TBX5, TLX3, PTPRO, ID4, GLI3, MAG, WNT5A, ASCL1, LINGO1, ADCY6, NOG, GNRH1, BCL2, GORASP1, MIB1, AP1AR, KATNA1, GFI1,
SEMA3A, TRPV4, OLFM1, EDNRB, NKX6-2, OLIG2, SKI, NKX6-1, SEMA4F, LMTK1, S1PR3, ULK2, PLXNA3, PLK2, EPHB2, STMN2, GPR37L1, SOX9, LGALS1, MAD2L2, CDK5, NR2F1, MED1, FOXA1, NTRK3,
PPP2CA, WEE2, VASN, CDK5R1, NF1, FUZ, FOXC1, PAX6, ATF5, JAG1, RAP1GAP2, ZHX2, LBX1, WNT3A, PAQR3, F2, DYNLT1, CBFA2T2, IGF1, SOX3, LPAR1, ISL1, SEZ6, DLX2, CDK5RAP2,
EFNA1, DRAXIN, ASPM, SFRP2, PTK2, TNR, BMPR1A, ULK1, ITGB1, MEIS1, SOX8, RUFY3, NGEF, CDKL3, TP53, MBP, CITED1, RAPGEF2, CIT, APBB1, RNF10, GAL, PTPRG, TGFB1, PAX8,
LIN28A, SEMA3F, SNAPIN, SFRP1, APP, TTC3, KANK1, MT3, ITM2C, ARHGEF2, ADCYAP1, DRD3, STAT1, NRP1, LILRB1, GSK3B, TBX6, PSEN1, SORL1, LMX1A, SDHAF2, CAV3, BMP7, SOX2, SRGAP2,
PCM1, WNT7A, DUSP10, HES1, CNTF, PBLD, SPOCK1, DLL3, WNT3, RTN4R, LRP4, ZNF536, TP73, SPART, GPR173, VAX1

Gene set: negative regulation of cell development
Any process that decreases the rate, frequency or extent of the progression of the cell over time, from its formation to the mature structure. Cell development does not include the steps involved in committing a cell to a specific fate. (Gene Ontology, GO_0010721)
Link: http://amigo.geneontology.org/amigo/term/GO:0010721
